Etiocholanolone glucuronide
Homo sapiens, Harmonizome dataset HMDB Metabolites of Enzymes

Link: http://www.hmdb.ca/metabolites/HMDB04484
Set type: metabolite
Association: protein-metabolite associations by manual literature curation
Measurement: association by literature curation

Genes (19):
UGT2B10, UGT2B11, UGT1A5, UGT2B17, UGT1A7, UGT2A1, UGT1A1, UGT1A9, UGT1A8, UGT1A3, UGT2B28, UGT1A10, UGT1A4, UGT2B4, GUSB, UGT2B7, UGT1A6, UGT2B15, UGT2A3
